# Number of self-reported cancers 134

Organism: Homo sapiens
Source: Enrichr library UK Biobank GWAS v1
Set type: genes mapped to variants associated with a trait
Resource: https://www.ukbiobank.ac.uk/tag/gwas/

Genes (15):
- HLA-DRB1 (major histocompatibility complex, class II, DR beta 1)
- FGFR2 (fibroblast growth factor receptor 2)
- HNF1B (HNF1 homeobox B)
- TYR (tyrosinase)
- POU5F1B (POU class 5 homeobox 1B)
- ZNF276 (zinc finger protein 276)
- STN1 (STN1 subunit of CST complex)
- MMP24 (matrix metallopeptidase 24)
- TTC28 (tetratricopeptide repeat domain 28)
- TOX3 (TOX high mobility group box family member 3)
- RCC2 (regulator of chromosome condensation 2)
- RALY (RALY heterogeneous nuclear ribonucleoprotein)
- ASIP (agouti signaling protein)
- PIGU (phosphatidylinositol glycan anchor biosynthesis class U)
- HOXB13 (homeobox B13)
